GO term: ATP synthesis coupled electron transport
Species: Homo sapiens
Database: Gene Ontology annotations
Description: The transfer of electrons through a series of electron donors and acceptors, generating energy that is ultimately used for synthesis of ATP.
Identifier: GO:0042773
Parent terms: is a respiratory electron transport chain; part of oxidative phosphorylation
Child terms with annotated genes: mitochondrial ATP synthesis coupled electron transport (85)
Aspect: biological process
Evidence codes: IBA biological aspect of ancestor; IEA electronic annotation

Genes annotated directly (1):
- MT-CO2 (mitochondrially encoded cytochrome c oxidase II): involved in, IBA

Genes annotated directly: involved in, IEA (5):
MT-ND4, MT-ND4L, MT-ND5, NDUFA7, NDUFS1

Further genes annotated to more specific terms (79):
COX4I1 COX4I2 COX5A COX5B COX6A1 COX6A2 COX6B1 COX6C COX7A1 COX7A2 COX7A2L COX7A2P2 COX7B COX7B2 COX7C COX8A COX8C COXFA4 CYC1 CYCS DGUOK MT-CO1 MT-CO3 MT-CYB MT-ND1
MT-ND2 MT-ND3 MT-ND6 NDUFA1 NDUFA10 NDUFA11 NDUFA12 NDUFA2 NDUFA3 NDUFA5 NDUFA6 NDUFA8 NDUFA9 NDUFAB1 NDUFAF1 NDUFB1 NDUFB10 NDUFB2 NDUFB3 NDUFB4 NDUFB5 NDUFB6 NDUFB7 NDUFB8 NDUFB9
NDUFC1 NDUFC2 NDUFC2-KCTD14 NDUFS2 NDUFS3 NDUFS4 NDUFS5 NDUFS6 NDUFS7 NDUFS8 NDUFV1 NDUFV2 NDUFV3 SDHA SDHAF2 SDHB SDHC SDHD UQCC3 UQCR10 UQCR11 UQCRB UQCRC1 UQCRC2 UQCRFS1
UQCRFS1P1 UQCRH UQCRHL UQCRQ
